# Kidney_Grigo08_23genes

Organism: Homo sapiens
Source: GeneSigDB
Tissue: Kidney
Study organism: Human
Platform: affy_U133Plus2
Source paper: PMID 18163890, Table21

Table 2 Proliferation upon esiRNA knock-down of genes up-regulated by HNF4alpha  candidates failing initial screen. The fold change of gene expression is the average of the cell lines  HNF4alphawt 1 and wt4  as determined by microarrays. Rescue of HNF4alpha-induced inhibition of cell proliferation after application of esiRNA is given from two independent assays performed as triplicate. The values are given in relation to the rescue obtained with esiRNA against HNF4alpha. Examples given in Figure 4 are included. ?ind.? refers to an induction observed with absent calls only. *Genes which were up-regulated by HNF4a (our data) and down-regulated in RCC samples (Lenburg et al.  2003).

Genes (21):
ABCB1, ACY1, AKAP1, ATP7B, CFI, COL21A1, ETNPPL, GCHFR, HPGD, JUP, LRP2, MPP1, MTM1, NINJ1, NQO2, OGG1, PKP2, PPP1R1A, RBKS, TM4SF5, UGDH
